retroperitoneal sarcoma
Homo sapiens, Harmonizome dataset DISEASES Text-mining Gene-Disease Association Evidence Scores

A malignant retroperitoneal cancer and sarcoma that is located_in the retroperitoneal space. (Human Disease Ontology, DOID_12341)

Set type: disease
Association: gene-disease associations from automated text-mining of biomedical literature
Measurement: association by text-mining

Genes (20):
- RPRD1B (regulation of nuclear pre-mRNA domain containing 1B)
- RBPJL (recombination signal binding protein for immunoglobulin kappa J region like)
- CCDC27 (coiled-coil domain containing 27)
- GSAP (gamma-secretase activating protein)
- ELF3 (E74 like ETS transcription factor 3)
- CREBBP (CREB binding lysine acetyltransferase)
- CLEC2A (C-type lectin domain family 2 member A)
- RBPJ (recombination signal binding protein for immunoglobulin kappa J region)
- ITGA2 (integrin subunit alpha 2)
- SMARCB1 (SWI/SNF related BAF chromatin remodeling complex subunit B1)
- DES (desmin)
- MDM2 (MDM2 proto-oncogene)
- CDK4 (cyclin dependent kinase 4)
- IGFBP2 (insulin like growth factor binding protein 2)
- CARD17P (caspase recruitment domain family member 17, pseudogene)
- PROM1 (prominin 1)
- REN (renin)
- GFAP (glial fibrillary acidic protein)
- PGR (progesterone receptor)
- ESR1 (estrogen receptor 1)
